Organism: Homo sapiens
Source: DSigDB
Evidence: PubChem bioassay activity

Targets (2):
- TDP1 (tyrosyl-DNA phosphodiesterase 1): Potency 7.3078 uM; Potency 10.3225 uM; Potency 5.8048 uM; Potency 8.3132 uM
- EHMT2 (euchromatic histone lysine methyltransferase 2): Potency 25.1189 uM

Compound: cyclopiazonic acid
